# dopamine neurotransmitter receptor activity

Organism: Xenopus tropicalis
Source: Gene Ontology annotations
Aspect: molecular function
Evidence codes: IEA electronic annotation

Combining with the neurotransmitter dopamine to initiate a change in cell activity.

Genes annotated directly: enables, IEA (5):
- drd1 (dopamine receptor D1)
- drd1c (D(1C) dopamine receptor)
- drd2 (dopamine receptor D2)
- drd5 (dopamine receptor D5)
- drd4 (dopamine receptor D4)

Further genes annotated to more specific terms (1):
LOC100490372

Identifier: GO:0004952
Parent terms: is a postsynaptic neurotransmitter receptor activity
Child terms with annotated genes: dopamine neurotransmitter receptor activity, coupled via Gs (3); dopamine neurotransmitter receptor activity, coupled via Gi/Go (2)
